# Alzheimer Disease

Organism: Homo sapiens
Source: Harmonizome dataset dbGAP Gene-Trait Associations
Set type: trait
Association: gene-trait associations curated from genetic association studies
Measurement: genetic association by data aggregation from genome-wide association and other genetic association studies

A dementia that results in progressive memory loss, impaired thinking, disorientation, and changes in personality and mood starting in late middle age and leads in advanced cases to a profound decline in cognitive and physical functioning and is marked histologically by the degeneration of brain neurons especially in the cerebral cortex and by the presence of neurofibrillary tangles and plaques containing beta-amyloid. It is characterized by memory lapses, confusion, emotional instability and progressive loss of mental ability.. A progressive, neurodegenerative disease characterized by loss of function and death of nerve cells in several areas of the brain leading to loss of cognitive function such as memory and language.|A degenerative disease of the BRAIN characterized by the insidious onset of DEMENTIA. Impairment of MEMORY, judgment, attention span, and problem solving skills are followed by severe APRAXIAS and a global loss of cognitive abilities. The condition primarily occurs after age 60, and is marked pathologically by severe cortical atrophy and the triad of SENILE PLAQUES; NEUROFIBRILLARY TANGLES; and NEUROPIL THREADS. (From Adams et al., Principles of Neurology, 6th ed, pp1049-57)|A dementia which is an incurable disease of unknown cause, starting in late middle age or in old age, that results in progressive memory loss, impaired thinking, disorientation, and changes in personality and mood, that leads in advanced cases to a profound decline in cognitive and physical functioning, and that is marked histologically by the degeneration of brain neurons especially in the cerebral cortex and by the presence of neurofibrillary tangles and plaques containing beta-amyloid. (Experimental Factor Ontology, EFO_0000249)

Genes (80):
TOMM40 APOC1 ABCA7 MS4A6A CR1 NECTIN2 GAB2 MTHFD1L CLU CD33 CD2AP ZNF292 PCDH11X F13A1 DCHS2 VSNL1 BIN1 APOE CCDC134 SLC44A5 MPP7 NCR2 DNAH11 ADCY8 SLC4A1AP
RORA CUBN GRIN2B EML1 PITPNC1 STK24 CYP7B1 PAK2 ZNF320 POLN CLVS1 GFRA2 FARP1 MGST3 DIP2C STK11 NME9 NCAM1 DISC1 UTS2B ABCA1 CNTNAP2 SLC28A1 ENSAP3 GALNT17
LRRC39 AEN DBT RBFOX1 RYR2 TENM4 TRMT13 ANK1 NEDD9 NDP DIAPH3 ST3GAL1 NHSL1 SLC71A1 COL22A1 CADPS ARHGAP18 BRMS1L PIEZO2 RTN1 FBLN2 OSBPL10 SLC35A3 DAB1 VPS13B
NPAS3 DGKH ATXN1 FYB2 ERBB4
